amidase activity
Sus scrofa, Gene Ontology annotations

Catalysis of the reaction: a monocarboxylic acid amide + H2O = a monocarboxylate + NH4+.

Identifier: GO:0004040
Synonyms: acetamidase activity
Parent terms: is a hydrolase activity, acting on carbon-nitrogen (but not peptide) bonds, in linear amides
Child terms with annotated genes: asparaginase activity (2)
Aspect: molecular function
Evidence codes: IBA biological aspect of ancestor; IMP mutant phenotype

Genes annotated directly (2):
- ACR (acrosin): enables, IMP PMID:2567721
- FAAH (fatty acid amide hydrolase): enables, IBA

Further genes annotated to more specific terms (2):
- ASRGL1 (asparaginase and isoaspartyl peptidase 1)
- ASPG (asparaginase)
